# PMC8377039-mmc3.xlsx-up 3D-Gene Names

Organism: Homo sapiens
Source: Enrichr library Rummagene signatures
Set type: gene sets mined from supplementary tables of open-access papers
Resource: https://rummagene.com/

Labelled up (1100):
ARHGEF40, HK1, ECI2, COG4, ATP5F1C, BMS1, SLC25A22, SNTB2, XPO4, N4BP1, ALDH1B1, PFN1, MCCC1, TTYH3, STOML2, UGDH, NCOR1, PANK4, GLB1, ATP13A1, STX12, PDP1, KRT8, MOGS, SETX,
APP, RPS4X, RPL23, FTH1, ITGB4, BICD2, INTS5, HPS3, VDAC3, LMF2, LGALS3BP, PARP9, SERPINB6, MED17, ATG7, VCL, MICAL1, NPC1, PKP1, GALNT3, DAD1, MYO1C, SCO2, LACTB, ATG4B,
MAP4K5, MAGT1, NEDD4, NBN, DOCK1, LMOD1, AKR1B1, FAP, CORO7, SNX33, SRGAP2, SERPINB5, SLC35F6, NFATC4, TAPBP, ACTN1, ALDH4A1, STAG2, PCYOX1, RMC1, EGFR, SYNE2, AHNAK2, MSMO1, ANXA4,
DLAT, DDR2, KIF1C, RHOT2, AK4P3, THOC5, RCC1L, OAS3, FKBP10, CPS1, SLC16A2, ACADSB, ACAA1, FN3KRP, CHMP2B, CCDC80, NOP9, FNDC3A, DPP9, RPAP1, PRAG1, SYNRG, INPPL1, ATP5F1A, PLIN3,
NOP14, CKAP4, RAB32, SQLE, VPS13B, NEXN, BPTF, SH3BP4, CD63, L2HGDH, GAA, CAPN7, NCLN, CLTC, CAVIN1, GBA1, ALDOA, TMOD3, ACIN1, TM9SF3, MAGED2, PGAM4, ABCC1, CAPZB, FARP1,
SAFB2, KTN1, CHMP1B, KIF4A, SHOC2, ATG5, HACL2, CHMP4B, LMAN1, SRC, PLS3, ERP44, SOWAHC, DYNC1I2, CASP14, LIMA1, PDLIM1, KPNA1, MPDU1, FLOT2, LMCD1, ARPC1A, SGPP1, CUL2, TAOK2,
EHD2, FBLN2, NSMCE3, GSTK1, C3, AGFG1, MRPS27, LMNA, NOC2L, GRN, GBP3, CDC42BPB, DMAP1, KDM2A, PPM1F, SCCPDH, ATP5F1B, PDLIM2, FN1, KIF21A, DIAPH3, PPP1R9B, KRT5, RHOA, MACROH2A1,
NUMA1, PPP1R12C, FLNB, PBXIP1, SCAMP3, THSD4, PTDSS2, JUP, AFTPH, ANXA3, UBXN4, TAP2, PCK2, ELP2, SELENOO, CYB5R1, PALS1, TNC, SEC62, KIF1B, P3H3, ZNF185, RPS16, VPS36, UFSP2,
SYNPO2, NAGK, RHOG, YTHDC2, LPP, FLOT1, ARFGEF2, PRKAR2A, TNS1, TUBB3, GBF1, ARHGEF17, CALU, CKB, UBE3A, ANKS1A, BLVRA, TRIM56, HELLS, SPG21, NCKAP1, LPIN3, AGL, CD248, DDX60,
APOE, EEFSEC, CKMT1A, IARS2, PIP4K2A, PSMC2, MAP4, ATP6V1H, FMN2, RUFY1, CUX1, NID2, CEMIP2, PPP2R5E, CD47, PURB, SKIC3, ACTR1B, ASAP1, DNAJC10, HSPA2, WDR11, SMARCB1, MYO5A, FBLN1,
WASHC5, MNDA, FAM114A1, GPNMB, GPD2, CPSF2, ASCC2, TOM1L2, MXRA8, PLOD1, LDHA, EFHD2, LONP1, STK39, PIK3R4, YWHAG, CAPG, TRAPPC8, GNS, TDP2, SMG8, DDX54, MVP, POLD3, ARHGAP17,
AEBP1, ESYT2, POLR3F, DDX41, P3H4, STAG1, PPP6R2, KANK2, PDHX, EPS8, PPL, ADAM9, TBC1D15, RPS14, SRSF1, LMO7, FHL1, PGM3, SERPINE1, RAB11FIP1, NOMO2, NIBAN1, TMBIM1, ECH1, EPCAM,
TMEM165, TRRAP, STIM1, MYADM, ITGB1, RPS6KA1, FAM177A1, SLIT2, HEBP2, SLC25A11, MMP2, NBAS, DMXL2, LYN, OCRL, PYCR1, OSTC, GNA11, AK4, CSPG4, MBLAC2, P4HA2, CAVIN3, VPS35, SYNJ2,
CNOT12, CLIP2, SUN1, LZTFL1, OAS2, ANK1, RAPGEF6, CAPZA2, CPOX, CTSB, IDH2, MRPL16, MAP1B, MAP1S, DDAH2, OPTN, HMGCL, PARD3, MYL9, PSMD2, EHHADH, EGLN1, INTS2, CYC1, RCN1,
HACL1, SCFD2, TMED10, PSMD12, SUCLG2, TGM2, MAP1A, ANXA6, ACADM, COL6A1, THBS2, SLC2A1, ITGA2, PLOD3, ARPC1B, STK38, CDH2, GLS, OPLAH, PML, TOMM40, TBC1D2, PNPLA6, CLIC4, FZD7,
ATP2C1, TUBA1C, DCAF6, OGDH, MME, BCAP31, SEC63, ATP2B1, NECTIN2, SEC14L2, CA2, KIF2A, UTRN, HTT, CEMIP, SDCBP, AK3, STAM, TBK1, STAT2, SH3GL1, ALDH1L2, EML2, PDHA1, NUMB,
PKP2, PLD3, SLC38A2, SEC13, BAZ1A, ERCC6, CCDC22, USP24, ARPC3, PLBD2, PI4KA, HMCES, GEMIN4, PHB1, OXR1, CAPZA1, TRIO, PCM1, LAMA5, IFIH1, SFXN3, MYH9, COL4A2, RNF214, MTMR10,
EEA1, MTOR, ACAT1, TMED9, ERO1A, RNF20, TMEM245, ACTB, GOLGA5, TRAPPC11, IDH3B, URI1, ACTN4, ARHGEF12, SFXN1, MFGE8, EIF2B5, NHLRC2, H1-0, CD276, SPCS2, EOGT, TECPR2, THYN1, COL5A2,
RNF103-CHMP3, SLC44A2, SRPRA, PARP10, MYOF, ARPC2, SETD2, RNF40, ACTR3, DOCK5, TM9SF4, NRP1, ADD3, ZNF318, CASK, PEPD, WDR7, RB1, TF, SLC16A3, WDR48, CARS1, NEFM, RASA1, SMARCA1,
NDUFS1, EIF3A, COL1A2, IKBIP, SMC2, TARDBP, AP3B1, RBM39, OS9, UGP2, MYO1B, NDUFA10, ATP2B4, NIT2, UBA1, RAB13, CYB5R2, ABCD3, CD9, ACTR1A, KIF13A, ARFGAP3, DDX23, SRSF9, FBN2,
TRIM21, GPC1, CTSA, PTGS1, H6PD, PSMD3, TSC2, EBP, ZW10, DAB2, PDXK, ADD1, MFN2, STT3B, EXOC5, PYHIN1, ADPRS, ANO6, SCYL1, NES, TUBA4A, KNTC1, DHCR7, TSFM, HACD3,
HSPA12A, VCP, MCM3AP, HELZ2, BCR, THOC2, CNTNAP1, ENG, CD151, PHACTR4, CHMP4BP1, SAMM50, CS, ATAD3A, PFKFB2, DLST, HIBADH, SERPINB1, FYCO1, SNX9, NID1, PLXNB2, SMC3, SVIL, UPF2,
WDFY1, TANC1, EHD1, MFAP1, ERLIN2, PLEKHG3, AAK1, KRT17, NF1, FTO, HNRNPM, TSC22D2, CNN3, ARAF, PSMB4, RAB14, PRKAB2, TMTC3, ANO10, MYH10, SUCLG1, FLNA, FHIP2A, DCN, FBN1,
RRP12, COL3A1, LEMD2, GNAS, TRIM29, CLPTM1, PCMT1, MAD1L1, EPB41L3, WDR91, LNPEP, BASP1, APMAP, AGO2, KIN, QSER1, LAMB3, GBP2, UBE2Z, TMEM119, TUBB6, VDAC2, TMX2, COL5A1, ITPR3,
SLFN5, NFKB2, PRRC2B, ROCK1, LGALS3, INTS3, COL1A1, CDIPT, LEMD3, PXDN, UQCRC1, ACAP2, PHLDB2, GDA, CTSD, OSBPL8, SCARB2, SEC31A, ADAMTS1, DCTN4, RCN3, MCU, MED12, RPTOR, NIPBL,
LAMP2, FXR2, PGK1, EXD2, ATAD3C, MAP2K3, CYFIP1, HK2, BZW2, ASPSCR1, NUP155, ACOT9, OSBPL9, SEC24D, CPT2, ITGA6, CDKN2AIP, NNT, PLEC, CLASP2, P3H1, CHCHD3, DIP2B, SYMPK, PARVA,
NSF, MT-CO2, SPCS3, CERT1, MGA, SEL1L, ELMO2, DDOST, XPC, PPOX, NIF3L1, EIF2AK4, MYO1E, PITPNM1, VPS37A, PDE5A, INTS4, BCAT2, TJP2, FKBP9, CDH11, COL7A1, CUL5, BOD1L1, ELOVL1,
HEXA, PLOD2, ASS1, LTN1, ALDH2, PAPSS2, NPEPPS, STT3A, ICAM1, PSMD1, NIBAN2, NFKB1, MYL6, NCSTN, SMC1A, TPD52L2, YWHAZ, FKBP5, SFN, PLXNA1, GPI, HS1BP3, H1-5, MRC2, ENO1,
PHKB, ATP6V0A1, BLM, XPOT, NOMO1, FBXO30, PGAM1, ATP6V1A, AKT1, UBA7, FBXO2, PCCA, ALDOC, VDAC1, PHIP, HNRNPH2, EPS15L1, SLC12A4, COBLL1, TRNT1, PRPF19, DTX3L, TKT, PTPRS, WDR1,
ME2, PGRMC2, IPO11, DARS1, EMC1, CUL4B, RNMT, SSRP1, UBA6, RIC8A, SERPINB2, CYP51A1, PGRMC1, SLC25A24, PHLDB1, EIF2B4, ATAD3B, DHRS7, KIF4B, SLC33A1, TARBP1, ACAA2, TPR, SAMHD1, SON,
PDCD6IP, CAP1, KRT15, UACA, HIP1, TNFAIP2, LAMB2, OXSR1, PPP1R7, PSMC4, TPD52, CCDC47, RECQL, RSF1, PYGL, SH3BP1, THADA, CRAT, GBP1, CDC23, SLC30A1, DNAJB6, AP3D1, AXL, MADD,
WFS1, TACSTD2, ATP2A2, COL6A2, ACADVL, SCAMP1, GALK1, STK26, PSIP1, AMPD2, KRT16, NIPSNAP1, DENND4C, EPPK1, ANPEP, ITGA5, ESF1, BAZ1B, RPS6KA3, DPYSL3, TUFM, UTP20, IAH1, CNP, PRKAA1,
TGFB1I1, CYB5R3, TPI1, SPG7, PKM, PGM2, ARL6IP5, KLC4, NCBP1, NUCB1, TAGLN, FKBP15, CAT, POR, SLC25A3, HSPD1, TMEM214, TBC1D4, TAGLN2, JAK1, LAMC2, ACTG1, GANAB, TUBB4B, SHROOM1,
SYPL1, ALG9, ERC1, ATG9A, PTPRF, DPP4, PPP2R5D, SBF1, PTK7, P4HA1, PDGFRB, RNH1, AKAP12, VAC14, GRIPAP1, SERPINB8, EMC2, CAMK2D, TFPI2, TCOF1, DPYD, GSN, DCTN1, SACM1L, ARHGAP21,
PFKL, ZNFX1, PDCD10, MACF1, SURF4, STAM2, KRT14, CYBRD1, PTPRA, SMC4, SEC23A, ALCAM, RIN1, OAT, IQGAP3, ARMC9, ALDH1A1, SQOR, LUC7L2, FAM91A1, SUGP2, SDC4, PDIA5, TAP1, KRT19,
SLC25A1, SLC12A2, IQGAP1, CAST, RPN1, TLN2, TNS3, TRIP10, SUN2, SLC25A5, RECK, EMILIN1, SCAMP4, CBX8, SRGAP1, COLGALT1, MYCBP2, VPS50, ETFA, MPRIP, IRF2BPL, NEU1, ATP6V0D1, TASOR, ETFB,
RAI1, BGN, LRP1, STAT6, ATP6V1B2, NOMO3, RNF213, GULP1, TRAM1, P4HB, CUL7, ABI1, PARP4, ABHD16A, ASPH, EXOC6B, SLC25A12, EIF4A2, SNX4, NTAN1, TRIP11, PPFIA1, PAK4, ARHGAP18, SERINC1,
RFTN1, FDXR, BAG2, COL6A3, GBE1, LAMA3, GSTP1, ATL3, CKMT1B, TM9SF2, GTF2H1, PLEKHA1, MMUT, COL17A1, HIP1R, HEXB, RDH11, TLN1, TUBGCP3, PI4K2A, ITGAV, VPS51, EXOC8, STXBP2, APPL2,
FERMT2, SMG1, MOV10, SEC22B, CTPS2, TMEM87A, RBSN, HSPB1, RACGAP1, FNDC3B, TUBGCP4, ACOX1, TBC1D9B, GOT2, EPB41, ECE1, SSR3, TGOLN2, ACO2, TAOK3, GAPDH, COL18A1, PDCD4, RELCH, PPP1R3D,
CD81, NDRG1, ANXA11, VPS35L, SWAP70, VPS13C, HDAC7, ABRAXAS2, MX1, PKN1, PPM1A, PDLIM4, HOOK3, HADHA, ACSF2, ARFGEF1, CELF1, TBC1D10B, RAD50, ENPP1, RAB23, CRTC1, SDHB, RND3, DPYSL2,
COG7, IRF6, COL12A1, CAMK2G, EPHX1, SACK1H, LOXL2, POLR1B, UBR2, URB1, HM13, HEATR5B, SH3PXD2A, OGFR, CORO1C, SARM1, FRYL, UPP1, RALA, MBOAT7, TBC1D23, MYLK, CLASP1, VASN, SDHA,
CHMP3, PRPF31, MED1, SULF1, KIRREL1, RAB1A, COL16A1, WDR18, LXN, TXLNG, HFE, CCDC93, KIF5C, ACAD11, ATP6V1E1, MMP14, VPS13A, CRIP2, AGPS, PFKP, ZMPSTE24, MX2, POLR2C, KLHL22, VIM,
BAX, RBMS1, TPM1, U2SURP, AP2A2, HERC2, TBC1D5, MICALL2, FLNC, CMAS, PLEKHA5, PRKRA, PDS5B, UQCRC2, LAMP1, GDI1, GLG1, CARS2, RAI14, PHB2, SLC9A1, RAE1, ASAH1, VAMP7, NPLOC4,
RAP1GDS1, GALNT2, H1-10, GIT2, MACROH2A2, LTBP1, HADHB, MRTFB, SUMF2, IQSEC1, ACTR2, DSTN, DST, MYO6, VPS39, WASHC4, TST, AFAP1, SLC25A4, TENT2, CCDC9B, PSMC5, KIAA1217, GIGYF2, SLC25A13

Study: PMC8377039
